GO0033142 progesterone receptor binding
Mus musculus, miEAA, miRWalk GO mature

microRNAs (4):
mmu-miR-297a-5p, mmu-miR-15a-5p, mmu-miR-34b-5p, mmu-miR-9-5p
